# platelet alpha granule membrane

Organism: Sus scrofa
Source: Gene Ontology annotations
Aspect: cellular component
Evidence codes: IEA electronic annotation

The lipid bilayer surrounding the platelet alpha granule.

Genes annotated directly (3):
- SELP (selectin P): located in, IEA
- SNCA (synuclein alpha): colocalizes with, IEA
- SPARC (secreted protein acidic and cysteine rich): located in, IEA

Identifier: GO:0031092
Synonyms: platelet alpha-granule membrane
Parent terms: is a secretory granule membrane; part of platelet alpha granule
